WP_11P11_2_COPY_NUMBER_VARIATION_SYNDROME
Homo sapiens, MSigDB 2026.2.Hs, WikiPathways

11p11 2 copy number variation syndrome

Exact source: WP5348

Members (56):
SDCBP, NDST1, SPPL2C, TIMP1, PHF21A, SLC35C1, VANGL1, HLA-DRA, MAPK8IP1, CD82, CRY2, PEX3, CD19, CD151, ITGA3, TP53, PEX16, PRDM11, LEF1, IZUMO1, EXT2, MS4A1, CHST1, CHST6, REST,
LARGE2, LGALS3BP, ALX4, B3GNT7, ITGA4, C11orf96, ITGB1, EXT1, HLA-DMB, ITGA6, B4GAT1, SHH, SYT13, CD53, SLC25A17, ITGB2, HBEGF, CLOCK, IGSF8, HLA-DMA, TP53I11, BMAL1, FREY1, NRXN1, GLI3,
ALKBH3, CD4, ACCS, CD63, B4GALT4, TSPAN18
